EW3 neuron
Drosophila melanogaster, FlyBase phenotype annotations (phenotypic class, or the anatomical structure affected)

Larval corozonergic interneuron that develops from the third GMC in the NB7-3 lineage (GMC 7-3c) (Novotny et al., 2002). There is one of these cells per hemisegment from T2 to A7 (Novotny et al., 2002).

Identifier: FBbt:00001585
Synonyms: larval VNC corazonin neuron; larval VNC CRZ neuron
Parent terms: is a larval EW neuron; is a larval corazonin neuron

Genes whose perturbation gives this phenotype (3):
- Delta (delta): Delta<7> (ectopic, embryonic stage) PMID:35381219
- numb (numb): numb<1> PMID:12874131
- skl (sickle): skl<e1> (prepupal stage) PMID:23519152; skl<e3> (prepupal stage) PMID:23519152; skl<e2> (prepupal stage) PMID:23519152
